intermediate stratum of p1Lim
Mus musculus (genes given as human orthologs), Harmonizome dataset Allen Brain Atlas Adult Mouse Brain Tissue Gene Expression Profiles

Set type: tissue
Association: gene-tissue associations by differential expression of gene across tissues
Measurement: gene expression by in situ hybridization

High expression (418):
DNAH8, CAVIN4, OR52I2, RNASEH2B, MBOAT1, GBP6, LBR, DCLRE1C, AIRIM, PHEX, ZBTB6, PRMT7, ACTRT3, DUSP12, DDX4, SNTG2, PTP4A2, PPIF, ZNF334, METTL15, GDPD1, APOC4, ELF2, MRGPRF, OTOP3,
PABPC4L, ZNF580, IL38, GRP, TMEM45B, ZNF502, WDR38, EIF3L, HSF2BP, RIBC1, THOC1, OR4K5, DMRT1, TSHB, CAMSAP1, RNASE10, FAM89A, TXK, ST3GAL6, CAPRIN2, MMGT1, RHBDL2, TMEM212, PARD6A, HES3,
TSPO2, SUSD5, TCEAL7, NID1, UNC45B, MYCL, TTPA, CLPTM1L, MEX3C, GPR141, UGT3A1, RUNDC3B, ABO, UPK1A, C2CD3, AWAT2, CLEC14A, STK33, CCDC182, UPF3B, NOTCH3, PTH2R, MAP3K14, RINT1, RIPK1,
CD300LG, TEDDM1, LPO, ZNF420, KRT79, VWCE, C15orf40, ZNF692, AP1G2, IGF2, KIRREL1, HEPHL1, HP, ATR, TKTL2, NSMCE2, NAPSA, ILDR1, SLC38A11, SELENBP1, NELL1, TMEM216, FCHSD1, NT5C2, SLC22A25,
UBE3D, RUMY1, SFTPD, MOS, ABCA6, MFNG, SEMA3F, GNAT1, ZNF667, GFOD2, TMEM258, AP2M1, APOA1, OSER1, NR2E3, DPY19L4, SARS2, SLC13A3, PQBP1, PIGN, SPMIP5, CENATAC, ABCC8, DLEC1, SDHAF2,
PDCD2L, BARX1, ANKRD16, DSG4, NOP58, PGM5, SNX4, AIFM1, CDK1, SLC10A6, FBN1, GAL3ST4, OARD1, CFAP20DC, RECQL, ATP2C2, UTP11, NFKBIL1, AP1M2, SLC30A1, NLRP4, ATM, EDN1, TTC21B, LYG2,
C1orf56, CST8, IL12RB2, LRRC19, BRI3BP, NFYC, FNDC3B, PAX5, IRAK4, TMC5, TCF7L1, STX5, GPR151, SHD, ZPLD1, CHST14, ANKIB1, BTBD6, MSS51, IL33R, ADCY10, SBK3, BLM, FOXR2, DKK1,
IL18R1, TRMT10B, VWDE, NHLRC3, TERF2IP, GLYAT, SERPINA7, GMDS, SYAP1, PDE3B, LIPI, ZNF710, UNC13C, CCP110, SERPINB4, NIPAL1, C5orf46, TNNI2, HEPH, UGT1A1, ARSK, DIAPH3, TMEM263, SLC2A8, UBXN2A,
SPATA4, VASH2, TEX56P, OR4D5, PTOV1, GPR119, TLL1, PAQR5, PROS1, INKA1, FKBP10, TIFA, OR51F2, VWF, PHAF1, C7, SLAIN2, ACKR5, KCNJ11, UGT1A4, ERH, TRPA1, UCP1, DESI1, SRFBP1,
CENPC, TRMT13, IGHMBP2, TMEM267, IRF6, MYL9, SPATS1, CTSF, RASL12, TMEM82, METTL13, ARHGAP30, WNK4, HIRIP3, DSCC1, MCM5, CBY1, TRPM1, PBK, LRRC8E, TRIM68, ZMAT1, MCM2, KCNK6, LOC100506944,
NIM1K, SOCS4, TUBD1, REEP3, LRRC39, OS9, KCNK15, OSMR, TIFAB, CTRC, SERPINB12, ARFGEF2, POP7, BRF2, ADAMTS7, OPALIN, H2AJ, CCDC70, TOR1B, CLIC6, PIGH, NOC4L, WNT3A, NIBAN2, GRXCR1,
SMARCA4, CDX4, NINJ2, FIGNL1, COPG1, SMOC1, CDH4, ATP2C1, OR5I1, FOXC1, LAS1L, POU3F2, SASH3, CSRP1, PHF12, HSF5, DESI2, FAM227B, SEMA5B, TMEM171, CYP3A7, GK5, NUDT17, VPS18, HOXC11,
MRPL44, LRIG3, AGXT2, STOML3, FLI1, GJA5, CXCL12, C1orf185, AZI2, TMEM240, BCHE, UMPS, SLC24A1, MCUB, FBLN1, BPIFB3, PPP3R2, ANGPTL3, DCTD, IFRD2, ARSI, GLI2, SLC43A1, MINPP1, CTPS1,
PGF, SMC4, SYPL2, ART1, C10orf71, EVI2A, SLC22A12, MECOM, RASIP1, NUP37, IHH, COL24A1, SLC25A26, CLVS2, NXNL2, SNAI3, ARHGEF10, SPATA46, NID2, MFSD2B, OR4K2, CCDC154, FER1L5, RHOH, LY6G5C,
NR1H4, NRL, NUP42, DRD5, GIGYF2, NEDD1, S1PR2, CLDND2, SLC30A8, BUD23, RALGDS, IL10, BCL2L15, RGR, ASPG, PTHLH, STYK1, TNF, KLRB1, KLHL24, KRTCAP3, NOXRED1, MICALL2, UPP1, TNKS,
RTKN, NADK2, PRSS37, CDC37, PRDM6, LPAR6, DDX24, EPOR, GCAT, VPS50, TMEM120A, GMNC, SYCP1, ACER2, TMEM26, TGFBR1, FGF20, RNASEH2C, TAF3, TSKS, ADCY7, PBLD, CLDN19, ERAS, SLC35E1,
WDR11, RPAIN, HTR2C, TGIF2, PCGF3, SAMD4A, SHROOM4, GIP, ASIC4, TEX36, EYA2, HTR2B, SIN3A, AQP8, APBB1IP, CETN1, CCR9, DDR2

Low expression (504):
TXLNG, TIGD4, SPMAP2L, MGAM, HOXB1, SRL, KPNA7, DDX3Y, FILIP1, CD72, EXOC5, NEUROG2, MFRP, LIMD1, SLC24A4, BOC, TM7SF2, PARP4, XRRA1, CSNK1G3, ZNF408, GALC, UTP25, STX11, METTL4,
RNF186, SLC30A4, TPP2, LIPH, LMF1, ZFC3H1, BYSL, TEX261, ASTE1, OR4N5, MSH4, P2RX2, MYCBP, MIER2, DLGAP5, QTGAL, KRT71, YES1, EBPL, RNF19B, IGSF5, GRIK4, SHPK, PHOX2A, ZBED3,
C12orf60, FREM1, TP53I13, BRIP1, CKAP2L, CCDC180, PIGF, GNAI3, HIVEP3, EIF2S1, TUT4, RHOC, CSN2, TMEM121, LRRC73, FMNL3, B3GALT1, KRT17, CFAP58, PPP1R2, SLC16A10, DNM2, TLX2, STX3, MATCAP1,
FSCN3, STAG2, METTL23, FAM170A, POLL, DTWD1, FAM169A, PRSS38, CCL3L3, CHMP2B, ADAMTS6, PADI1, MSL2, ENGASE, ORC5, SH3BGRL, VEPH1, SRPK3, RASA2, HOXD13, CEP152, SEC22A, THADA, C1orf74, TMEM266,
HOXA2, DNAH6, ELF3, CCDC185, ZNF208, NDUFA7, PGGT1B, HDAC4, CMPK1, PCDHGB6, CRYBG2, VEGFD, HOXB3, KLHL32, LY6G6C, GTF3A, ING2, AVPR1A, ATF6, KCNB2, LEMD3, CELA2A, TRARG1, SDR42E1, OR1L6,
PSMD8, DUSP4, RNF38, XKR5, ABHD14A, OR9Q1, AMBP, RIOX2, NLRP9, BIRC5, CATSPER1, DUSP9, TMTC1, SPMIP10, PILRB, UCP2, PAX4, CALR3, APEX2, STK17B, USP53, PLAAT5, SMG8, RBM15, NANOS2,
FHAD1, GALNT7, OR1S1, VRTN, HPDL, SPATA13, ALKBH4, ARMCX5, LRRC8D, LDLRAD4, NFAM1, FAM161A, TCOF1, ALPK3, MRPS23, NOTCH4, ME2, ALDH1B1, SRSF9, LRRC46, PCDHB5, SLC35F6, IL2RA, COLEC11, FAM53C,
COL20A1, NPHS1, ASB14, TIGD3, RPUSD4, TYSND1, KRT28, RIPK3, ALPK2, CDCA7, FSIP1, ADGRF2P, CLN6, SHCBP1L, FMN1, WDR74, CETN3, TBX6, KIF17, TECTA, GGCX, KXD1, BPIFA2, TAS2R38, TXNDC15,
AKR1B1, PAK6, GHRH, DEPDC7, TRMT61A, FARP1, THUMPD2, ADGRG3, PSEN2, LY6D, TTK, IHO1, C22orf23, MBD2, MTO1, DMBT1, BARX2, EPPIN, ZCCHC3, FBXL13, CCDC122, TBX3, MIA2, DNAL1, BCLAF3,
ACBD4, COL5A3, PIKFYVE, C10orf90, CLEC16A, CEP20, DDX11, ACTL6A, MFSD12, PTGS2, FAM117A, EPS8L1, UBE2E1, TEKT4, ASB4, SNRNP35, FUT4, ABHD2, RPL35, ITPKC, RPS13, GREB1L, RAG2, VIPR2, COL6A6,
PALMD, RB1CC1, MED10, TEX35, PDE6H, ENTPD5, MAOA, CATSPER3, AP1AR, TLR9, CDC73, SPMIP8, TBXT, CHIT1, ZDHHC24, LACTB, SH3PXD2A, PCDH9, IL4, MSRB3, RGS18, SHLD1, KDM5D, BBS1, LSG1,
MARCO, DUSP2, PHETA2, PLA2G2F, CEP89, BICC1, PCIF1, DNAI2, ERICH3, BIN3, ASIC5, SMAD4, VMA22, SOX6, CPA5, EXTL3, SYCE1, CTDP1, CLEC4A, GIMAP4, UTF1, ANKRD45, SPRTN, MRPL50, GSTM2,
RABGAP1L, RIN3, STPG3, PRSS42P, PROK2, XKR9, TRAPPC3L, TOR2A, VPS4B, TCTN2, HM13, UBA7, ARAP2, CWH43, C9orf85, IPO5, METTL18, RHBDD1, MXD3, SLC1A7, DUSP14, C20orf96, DPY19L1, CDC14A, POLR3E,
MIER3, THNSL2, CHRNB1, LZTS1, NRM, THEM4, DEFB116, DNAJB7, RALGAPB, B3GAT3, IFT140, PPP4R3B, TUBB1, COQ8B, KRT82, NSUN6, EFCAB11, LYPD3, PUSL1, TNFRSF10A, THRB, TADA2B, SPATA25, CDCA4, MYLK3,
ACOT9, ZNF879, MAP9, GJD4, KRTCAP2, NCOR1, GADD45B, POLR1B, ACADM, KIF26A, CFAP299, SCGB3A2, PGR, DNASE1L1, JUND, ATG12, INO80D, ATAD2B, PSMG2, CABYR, SPECC1L, MYCT1, NOTUM, MAMSTR, HSD17B10,
PDCD6, ZNF394, SLC35D1, KRT73, BOLA1, DHX40, XPNPEP1, RSPH14, MRPS25, ALPG, RD3, ROCK1, TPH1, SPAG6, FSD2, BLVRB, DAND5, SLC25A31, DRAM1, HAUS4, RGSL1, ATG7, LOC100129924, NR2C2AP, PEX7,
OR5J2, SFRP4, VPS29, KDM4D, DIP2C, RBKS, METTL21C, ACTBL2, FAM162B, AGBL1, PIGK, ARMH1, DDIT4L, FABP3, CYB561D2, PHF21B, DTL, ZW10, GC, HACL1, QRICH2, WNT16, BATF2, CCDC90B, SLC5A9,
METTL9, KCTD20, MINDY1, ZNF251, ZSCAN30, CLYBL, PHYKPL, CSPP1, PCSK9, SIT1, TNFRSF11B, MDC1, LAT2, NAGLU, GEMIN5, TYW3, RAB5IF, DHRS9, SLA2, MMP1, CAMKK2, KLHL15, IL36A, DNAJA4, ZNF560,
WASF1, MIDN, XPC, GINS1, ABL2, LRCH1, HAPSTR1, SLC7A8, OR4D6, ABHD6, ALKBH1, TAS2R41, ELAVL1, C16orf86, HSF2, AASDH, MYRIP, EVI2B, RIIAD1, TRMT11, ZNF260, GPR6, ZNF518A, H1-3, PPP1R10,
ROS1, EPHA2, CCDC38, MOSPD2, C1orf146, IL21R, HBP1, ZNF628, PCDHB1, IDH1, RFC1, MALL, CCDC42, CA1, PIERCE1, TMEM209, MARS2, TOGARAM2, GSX1, FDXR, ADAMTS15, CHAF1B, SRBD1, CASC3, RNF41,
LRRC43, GPRC5A, BIRC3, FEZF1
